Organism: Mus musculus
Source: Gene Ontology annotations
Aspect: biological process
Evidence codes: IDA direct assay; IEA electronic annotation; IMP mutant phenotype; ISO sequence orthology; TAS traceable author statement

Genes annotated directly (5):
- Gimap3 (GTPase, IMAP family member 3): involved in, ISO
- Klhl25 (kelch-like 25): involved in, IDA PMID:34491895; IEA; ISO
- Foxp3 (forkhead box P3): acts upstream of or within, IMP PMID:12612578; IMP (positively regulates CD4-positive, CD25-positive, alpha-beta regulatory T cell differentiation) PMID:16275384; IMP (positively regulates CD4-positive, CD25-positive, alpha-beta regulatory T cell differentiation) PMID:16301745; IMP (positively regulates CD4-positive, CD25-positive, alpha-beta regulatory T cell differentiation) PMID:18573908 | involved in, TAS PMID:18368049
- Il2rg (interleukin 2 receptor, gamma chain): acts upstream of or within, IMP (positively regulates CD4-positive, CD25-positive, alpha-beta regulatory T cell differentiation) PMID:16227984
- Gimap5 (GTPase, IMAP family member 5): involved in, ISO

GO term: positive regulation of CD4-positive, CD25-positive, alpha-beta regulatory T cell differentiation
Any process that activates or increases the frequency, rate or extent of differentiation of CD4-positive, CD25-positive, alpha-beta regulatory T cells.
Identifier: GO:0032831
Synonyms: positive regulation of CD4-positive, CD25-positive, alpha-beta regulatory T lymphocyte differentiation; positive regulation of CD4-positive, CD25-positive, alpha-beta regulatory T-cell differentiation; positive regulation of CD4-positive, CD25-positive, alpha-beta regulatory T-lymphocyte differentiation; up regulation of CD4-positive, CD25-positive, alpha-beta regulatory T cell differentiation; up-regulation of CD4-positive, CD25-positive, alpha-beta regulatory T cell differentiation; upregulation of CD4-positive, CD25-positive, alpha-beta regulatory T cell differentiation
Parent terms: is a regulation of CD4-positive, CD25-positive, alpha-beta regulatory T cell differentiation; is a positive regulation of CD4-positive, alpha-beta T cell differentiation; is a positive regulation of regulatory T cell differentiation
Regulates: positively regulates CD4-positive, CD25-positive, alpha-beta regulatory T cell differentiation
